Organism: Homo sapiens
Source: Probes & Drugs

Targets (9):
- BMP2K (BMP2 inducible kinase): biochemical pActivity 8.12
- FLT3 (fms related receptor tyrosine kinase 3): biochemical pActivity 7.82
- JAK1 (Janus kinase 1): inhibitor; biochemical pActivity 6.9
- JAK2 (Janus kinase 2): inhibitor; biochemical pActivity 8.45
- JAK3 (Janus kinase 3): inhibitor; biochemical pActivity 8.78; cellular pActivity 4.11
- NTRK1 (neurotrophic receptor tyrosine kinase 1): biochemical pActivity 8.64
- NUAK1 (NUAK family kinase 1): biochemical pActivity 7.38
- NUAK2 (NUAK family kinase 2): biochemical pActivity 8.46
- TYK2 (tyrosine kinase 2): inhibitor; biochemical pActivity 7.4

Compound: JAK inhibitor 17b
